non-canonical inflammasome complex assembly
Mus musculus, Gene Ontology annotations

The aggregation, arrangement and bonding together of a set of components to form a non-canonical inflammasome complex.

Identifier: GO:0160075
Parent terms: is a protein-containing complex assembly
Aspect: biological process
Evidence codes: IDA direct assay; IMP mutant phenotype; ISO sequence orthology; ISS sequence or structural similarity

Genes annotated directly (6):
- Gbp2b (guanylate binding protein 2b): involved in, ISS
- Ogt (O-linked N-acetylglucosamine (GlcNAc) transferase (UDP-N-acetylglucosamine:polypeptide-N-acetylglucosaminyl transferase)): acts upstream of or within, ISO
- Casp4 (caspase 4, apoptosis-related cysteine peptidase): involved in, IMP PMID:22895188; IDA PMID:23887873; IDA PMID:24031018; IDA PMID:25119034; 3 more
- Pim1 (Pim1, proto-oncogene, serine/threonine kinase): acts upstream of or within, ISO
- Sfn (stratifin): acts upstream of or within, ISO
- Nr4a1 (nuclear receptor subfamily 4, group A, member 1): involved in, IMP PMID:37001519
